Organism: Homo sapiens
Source: ChEA3, Enrichr query co-occurrence library
Content: the 300 genes that most often appear with the factor in gene lists submitted for enrichment analysis

Co-occurring genes (297):
NCOA3, EGR1, NFIA, DLEC1, RORA, NFIB, BHLHE40, PLCB1, PTP4A3, PIK3R1, KCNMA1, EGFR, SERPINB8, PPARG, PBX1, HOOK1, LPAR1, NR3C2, NEDD4L, ABCA1, PXDN, MET, GHR, EPAS1, PLPPR3,
EPHA4, PCDHB16, MME, FOS, PRKCE, DDR2, ANK3, NTRK2, CACNA1A, LRIG1, MEF2C, SOX9, KLF4, ESR1, PSD3, JUN, ITPR1, SATB1, IGFBP5, ANK1, PRNP, NRP1, KIT, HHAT, FGFR2,
NR3C1, RUNX1, TIMP3, PLPP3, NEGR1, BCL6, CHEK2, MECOM, PCDH7, DPYSL2, SMAD3, PDPK1, CLU, SLIT2, MGLL, SGK1, AURKB, SORBS2, DCLK1, IGF1R, CDKN1A, RCAN2, PTPRD, HOOK2, VEGFA,
MAF, ENPP2, CADPS2, PCDH9, RARB, LMO7, DUSP6, FOXP1, TCF7L2, ARID5B, MLF2, EFNB2, PRKCSH, PPARGC1A, CXCL12, CHD6, FGFR1, NR4A2, PRKCA, MEIS2, IGFBP3, PDE4D, IGF1, SOX6, FN1,
PTGS2, SOX5, GJA1, PPARA, SMARCA2, LIFR, NAV2, ZBTB16, MITF, AKR1B1, SYT1, ERBB4, DAPK1, SEMA5A, HDAC9, ATXN1, ABLIM1, EBF1, ESRRG, MYLK, CD44, ALDH1A1, ANK2, DPP4, LIMCH1,
AHR, CRIM1, CCN2, TXNIP, SYNE1, THBS1, SFRP1, KITLG, TINAGL1, SEMA6D, LGALS12, STXBP6, MYC, TNS1, JAG1, SEMA3C, LPL, NBEA, CD36, EFNA5, IRS1, PDZRN3, KLF12, PLCB4, PIGU,
AFF3, RUNX1T1, SLC4A4, CNKSR3, EGR2, ALCAM, FZD9, DEPTOR, PRKG1, TGFB2, ROBO2, FOXO3, NDRG1, PDZD2, MATN2, TGFBR2, ZBTB20, NR2F2, CCND1, IRS2, CELSR1, ABAT, FOXO1, CCND2, SELENOP,
CYP1B1, KIAA1217, CADM1, DMD, BCL2, ETS1, SLIT1, VSIG2, CITED2, POLR2D, PDK4, CELF2, PTPRM, MAGI2, TMTC1, CDH13, KLF9, TGFBR3, PKN1, SORL1, PRKCB, MPP2, ARHGAP42, TNS3, SEMA6A,
CDK6, RAB27B, MEIS1, SLC1A3, VDR, LTBP1, ADGRL3, DLGAP1, ZFHX3, VCAN, TRPS1, MAFB, DUSP12, BACH2, CACNA2D1, ELMO1, NRXN1, CTDSP2, CACNA1C, NIBAN1, DUSP4, PLK2, DTNA, FMO4, MRTFA,
MAPK10, PDGFRA, KCNJ2, TRAF3, CAMK2N1, ROBO1, KALRN, ATF3, CHRM3, GPC6, EGR3, FBXO32, FLRT2, FRY, INPP4B, SNTB1, ARHGAP26, TOX, FOSL2, ANGPT1, FADS1, GNAI1, GNPDA1, THSD4, UTRN,
PLXDC2, IQGAP2, SHANK2, DST, SLC8A1, TRIM2, PRKAA2, ETS2, NELL2, ATP8A1, PLXNA2, RUNX2, CDH2, SERPINE1, ATP1B1, NRCAM, SPOCK1, EGLN3, CCN1, PRICKLE2, HPGD, FGF1, CAV1, EDIL3, ADGRL2,
NPRL3, PARM1, HIVEP2, NRXN3, COL12A1, PXMP2, TNIK, VAV3, CDK14, ADCY1, GUCY1A1, CXCL10, SLC7A11, DDAH1, ID4, NR4A1, COBL, BDNF, SOX4, SGK3, CXXC1, EDNRB

Transcription factor: THRB (thyroid hormone receptor beta)
